positive regulation of endothelial cell chemotaxis
Macaca mulatta, Gene Ontology annotations

Any process that activates or increases the frequency, rate or extent of endothelial cell chemotaxis.

Identifier: GO:2001028
Parent terms: is a positive regulation of endothelial cell migration; is a positive regulation of chemotaxis; is a regulation of endothelial cell chemotaxis
Regulates: positively regulates endothelial cell chemotaxis
Child terms with annotated genes: positive regulation of endothelial cell chemotaxis by VEGF-activated vascular endothelial growth factor receptor signaling pathway (1); positive regulation of endothelial cell chemotaxis to fibroblast growth factor (2)
Aspect: biological process
Evidence codes: IEA electronic annotation

Genes annotated directly: involved in, IEA (10):
- FGFR1 (fibroblast growth factor receptor 1)
- PRKD2 (protein kinase D2)
- SMOC2 (SPARC related modular calcium binding 2)
- LGMN (legumain)
- MET (MET proto-oncogene, receptor tyrosine kinase)
- HSPB1 (heat shock protein family B (small) member 1)
- P2RX4 (purinergic receptor P2X 4)
- PRKD1 (protein kinase D1)
- KDR (kinase insert domain receptor)
- VEGFA (vascular endothelial growth factor A)

Further genes annotated to more specific terms (2):
- FGF16 (fibroblast growth factor 16)
- FGF18 (fibroblast growth factor 18)
